Hyperostosis corticalis generalisata
Homo sapiens, Enrichr library Rare Diseases GeneRIF ARCHS4 Predictions

Set type: genes associated with a disease
Resource: https://www.ncbi.nlm.nih.gov/gene/about-generif

Genes (200):
ABCC1, ABL1, ACTN1, ACTN4, ADAM9, ADAMTS2, ADGRA2, AKT1, ANGPTL2, ANKRD52, ANXA5, APLP2, ARHGAP31, ARHGEF11, ARHGEF17, ATRN, BCAR1, BMP1, CALD1, CALR, CALU, CAPNS1, CAVIN1, CCDC80, CD151,
CD248, CD276, CD81, CDC42BPB, CDH11, CHPF, CHPF2, CKAP4, CLIC4, CLMP, CNOT12, COL12A1, COL16A1, COL1A1, COL1A2, COL4A2, COL5A1, COL5A2, COL6A1, COL6A2, COL6A3, COPZ2, CREB3L1, CRIM1, CRTAP,
CTHRC1, CTNNA1, CYFIP1, DAB2, DAPK3, DDR2, ECE1, EFEMP2, EHD2, EMILIN1, ENG, ERF, EVC, EXT1, EXT2, FAM20C, FBLN2, FBN1, FKBP10, FKBP9, FLII, FLNA, FN1, FNDC3B, FRMD6,
FSTL1, GAA, GALNT2, GANAB, GAS6, GNS, GPC1, GPR107, GRINA, GRN, HDLBP, HEG1, HTRA1, IGF2R, IGFBP4, INF2, INPPL1, ITGA11, ITGB1, ITGB5, KANK2, KIRREL1, LAMB1, LAMB2, LAMC1,
LAMP1, LASP1, LGALS1, LMNA, LOX, LOXL1, LOXL2, LRP1, LRP10, LTBP2, MAN1B1, MAPKAPK2, MARVELD1, METRNL, MFGE8, MGAT1, MGAT4B, MMP14, MMP2, MOGS, MRC2, MXRA8, MYH9, MYL9, MYO1C,
MYO1E, MYOF, NAGLU, NCOR2, NDST1, NFE2L1, NIBAN2, NID1, NOMO1, NOTCH2, NUCB1, OSMR, P4HB, PARVA, PCOLCE, PDGFRB, PDLIM7, PIEZO1, PLEKHM2, PLOD1, PLOD3, PLXNB2, PLXND1, POFUT2, PRRX1,
PTK7, PVR, PXDC1, PXDN, RAB11FIP5, RCN3, RRAS, RRBP1, SCARF2, SDF4, SEC61A1, SELENON, SEPTIN9, SERPINH1, SH3PXD2A, SH3PXD2B, SHC1, SLC12A4, SLC16A3, SLC39A13, SLC39A7, SLC4A2, SNX33, SNX9, SORBS3,
SPARC, SPHK1, STC2, SUPT6H, SURF4, SYDE1, TAGLN, TAOK2, TFE3, TGFBI, TIMP2, TLN1, TMEM214, TMEM63B, TNS3, TPM4, TRAM2, TRIO, TSPAN4, TTYH3, VASN, WDR1, ZC3H7B, ZDHHC5, ZNF469
